Phenotype: caveola assembly
Species: Danio rerio
Database: ZFIN single-gene phenotypes, by affected structure or process
Description: The aggregation, arrangement and bonding together of a set of components to form a caveola. A caveola is a plasma membrane raft that forms a small pit, depression, or invagination that communicates with the outside of a cell and extends inward, indenting the cytoplasm and the cell membrane.
Identifier: GO:0070836
Synonyms: caveola formation
Parent terms: is a plasma membrane raft assembly
Aspect: biological process

Genes whose perturbation gives this phenotype (1):
- cavin1b (caveolae associated protein 1b): (disrupted) WT + MO1-cavin1b ZDB-PUB-080209-9
